Disease: autosomal dominant nonsyndromic deafness 76
Species: Homo sapiens
Database: Rat Genome Database disease ontology annotations
Description: An autosomal dominant nonsyndromic deafness characterized by progressive or nonprogressive hearing loss with variable age at onset and typically is more severe at higher frequencies that has material basis in heterozygous mutation in the PLS1 gene on chromosome 3q23.
Identifier: DOID:0112167
Synonyms: autosomal dominant deafness 76; DFNA76; HEARING LOSS, AUTOSOMAL DOMINANT 76; PLS1-RELATED CONDITION
Parent terms: is a autosomal dominant nonsyndromic deafness
Evidence codes: IAGP association of genotype and phenotype

Genes annotated directly (1):
- PLS1 (plastin 1): IAGP from ClinVar; IAGP from OMIM; IAGP from ClinVar PMID:25741868
